Organism: Bos taurus
Source: Gene Ontology annotations
Aspect: molecular function
Evidence codes: IEA electronic annotation

Genes annotated directly: enables, IEA (9):
- SLC12A1 (solute carrier family 12 member 1)
- SLC12A2 (solute carrier family 12 member 2)
- SLC12A3 (solute carrier family 12 member 3)
- SLC12A4 (solute carrier family 12 member 4)
- SLC12A5 (solute carrier family 12 member 5)
- SLC12A6 (solute carrier family 12 member 6)
- SLC12A7 (solute carrier family 12 member 7)
- SLC12A8 (solute carrier family 12 member 8)
- SLC12A9 (solute carrier family 12 member 9)

Further genes annotated to more specific terms (11):
E1BHC0, SLC18A2, SLC6A1, SLC6A11, SLC6A12, SLC6A13, SLC6A2, SLC6A3, SLC6A4, SLC6A6, SLC6A8

GO term: chloride:monoatomic cation symporter activity
Enables the transfer of a solute or solutes from one side of a membrane to the other according to the reaction: cation(out) + Cl-(out) = cation(in) + Cl-(in).
Identifier: GO:0015377
Parent terms: is a chloride transmembrane transporter activity; is a monoatomic anion:monoatomic cation symporter activity
Child terms with annotated genes: sodium:chloride symporter activity (14); potassium:chloride symporter activity (9)
